Gene list: PMC2374711__F5
Species: Homo sapiens
Database: Harmonizome dataset PFOCR Pathway Figure Associations 2024
Description: Proposed model of APL pathogenesis induced by PML-RARA (Pathway Figure Optical Character Recognition, )
Study: PMC2374711
Link: https://pfocr.wikipathways.org/figures/PMC2374711__F5.html
Set type: pathway
Association: protein-pathway associations extracted from figures in published literature
Measurement: association by literature curation

Genes (30):
ACTL6A, ARID5B, ATF1, BCL6, BCOR, CHD9, EGR1, EGR2, ETV4, FOS, FOXO1, LEF1, MYBL2, MYCN, NFYA, NFYC, PML, RARA, RORA, RUNX1, RXRA, SMAD7, SND1, SPIB, STAT4,
STAT5B, TCERG1, TCF7, UBTF, USF1
